Organism: Homo sapiens
Source: miEAA, NPInter mature

microRNAs (7):
hsa-miR-613, hsa-miR-4465, hsa-miR-26a-2-3p, hsa-miR-1-3p, hsa-miR-206, hsa-miR-26b-3p, hsa-miR-1297

microRNA set: CPED1
